# poor metabolism of thiopurines

Organism: Homo sapiens
Source: Alliance of Genome Resources disease annotations
Evidence codes: IEA electronic annotation

An inherited metabolic disease that is characterized by significantly reduced activity of an enzyme that helps the body process drugs called thiopurines.

Associated genes (1):
- TPMT (thiopurine S-methyltransferase): implicated via orthology, IEA based on Tpmt (Mmu)

Further genes annotated to more specific terms (1):
NUDT15

Identifier: DOID:0080172
Synonyms: 6 alpha mercaptopurine sensitivity; thiopurine methyltransferase deficiency; thiopurine S-methyltransferase deficiency; TPMTD; TPMT deficiency
Parent terms: is a autosomal recessive disease; is a drug allergy; is a purine-pyrimidine metabolic disorder; is a inherited metabolic disorder
Child terms with annotated genes: poor metabolism of thiopurines 2 (1); poor metabolism of thiopurines 1 (1)
